GO term: mitochondrial ribosome binding
Species: Arabidopsis thaliana
Database: Gene Ontology annotations
Description: Binding to a mitochondrial ribosome.
Identifier: GO:0097177
Parent terms: is a ribosome binding
Child terms with annotated genes: mitochondrial large ribosomal subunit binding (2)
Aspect: molecular function
Evidence codes: IBA biological aspect of ancestor; IDA direct assay

Genes annotated directly (2):
- AT1G30960 (GTP-binding family protein): enables, IDA PMID:29497438
- AT5G39900 (Small GTP-binding protein): enables, IBA

Further genes annotated to more specific terms (2):
- AT1G60770 (Tetratricopeptide repeat (TPR)-like superfamily protein)
- AT1G67620 (Lojap-related protein)
